Organism: Homo sapiens
Source: miEAA, TransmiR Transcription factors precursor

microRNAs (39):
hsa-mir-10396a, hsa-mir-1278, hsa-mir-148b, hsa-mir-301a, hsa-mir-3115, hsa-mir-3162, hsa-mir-3648-2, hsa-mir-3651, hsa-mir-3652, hsa-mir-3909, hsa-mir-3940, hsa-mir-4312, hsa-mir-4479, hsa-mir-4517, hsa-mir-454, hsa-mir-4748, hsa-mir-5001, hsa-mir-5009, hsa-mir-5087, hsa-mir-5094, hsa-mir-5582, hsa-mir-5697, hsa-mir-6125, hsa-mir-638, hsa-mir-640,
hsa-mir-6515, hsa-mir-6785, hsa-mir-6786, hsa-mir-6791, hsa-mir-6793, hsa-mir-6799, hsa-mir-6802, hsa-mir-6803, hsa-mir-6804, hsa-mir-6806, hsa-mir-6878, hsa-mir-6884, hsa-mir-7-3, hsa-mir-8075

microRNA set: HEXIM1
